Organism: Homo sapiens
Source: Human Phenotype Ontology gene annotations

Genes with this phenotype in their diseases (112):
- ACTA2 (actin alpha 2, smooth muscle): Familial thoracic aortic aneurysm and aortic dissection (ORPHA:91387, frequent)
- ADA2 (adenosine deaminase 2): Sneddon syndrome (ORPHA:820, frequent)
- ADAMTS19 (ADAM metallopeptidase with thrombospondin type 1 motif 19): cardiac valvular dysplasia 2 (OMIM:620067, 3/4)
- ALDH18A1 (aldehyde dehydrogenase 18 family member A1): cutis laxa, autosomal dominant 3 (OMIM:616603, occasional); Autosomal dominant cutis laxa (ORPHA:90348, frequent)
- ARF1 (ARF GTPase 1): Periventricular nodular heterotopia (ORPHA:98892, frequent)
- ARFGEF2 (ARF guanine nucleotide exchange factor 2): Periventricular nodular heterotopia (ORPHA:98892, frequent)
- ARSK (arylsulfatase family member K): mucopolysaccharidosis, type 10 (OMIM:619698, 2/4)
- ATP6V1E1 (ATPase H+ transporting V1 subunit E1): autosomal recessive cutis laxa type 2C (OMIM:617402)
- BCL11A (BCL11 transcription factor A): 2p15p16.1 microdeletion syndrome (ORPHA:261349, occasional)
- BCR (BCR activator of RhoGEF and GTPase): Distal 22q11.2 microdeletion syndrome (ORPHA:261330, occasional)
- BUB1 (BUB1 mitotic checkpoint serine/threonine kinase): Mosaic variegated aneuploidy syndrome (ORPHA:1052, occasional)
- BUB1B (BUB1 mitotic checkpoint serine/threonine kinase B): Mosaic variegated aneuploidy syndrome (ORPHA:1052, occasional)
- BUB3 (BUB3 mitotic checkpoint protein): Mosaic variegated aneuploidy syndrome (ORPHA:1052, occasional)
- BUD13 (BUD13 spliceosome associated protein): achalasia-progeroid syndrome (OMIM:621123, 1/4)
- C12orf57 (chromosome 12 open reading frame 57): temtamy syndrome (OMIM:218340)
- C4A (complement C4A (Chido/Rodgers blood group)): Behçet disease (ORPHA:117, occasional)
- CCNQ (cyclin Q): Syndactyly-telecanthus-anogenital and renal malformations syndrome (ORPHA:140952, occasional)
- CCR1 (C-C motif chemokine receptor 1): Behçet disease (ORPHA:117, occasional)
- CEP57 (centrosomal protein 57): Mosaic variegated aneuploidy syndrome (ORPHA:1052, occasional); mosaic variegated aneuploidy syndrome 2 (OMIM:614114, 1/1)
- CHST14 (carbohydrate sulfotransferase 14): Ehlers-Danlos syndrome, musculocontractural type 1 (OMIM:601776, 2/5)
- CHST3 (carbohydrate sulfotransferase 3): spondyloepiphyseal dysplasia with congenital joint dislocations (OMIM:143095)
- COA6 (cytochrome c oxidase assembly factor 6): cardioencephalomyopathy, fatal infantile, due to cytochrome c oxidase deficiency 4 (OMIM:616501, 1/1)
- COL1A2 (collagen type I alpha 2 chain): Cardiac-valvular Ehlers-Danlos syndrome (ORPHA:230851, frequent); Ehlers-Danlos syndrome, cardiac valvular type (OMIM:225320)
- CRKL (CRK like proto-oncogene, adaptor protein): Distal 22q11.2 microdeletion syndrome (ORPHA:261330, occasional)
- D2HGDH (D-2-hydroxyglutarate dehydrogenase): D-2-hydroxyglutaric aciduria 1 (OMIM:600721)
- DOHH (deoxyhypusine hydroxylase): neurodevelopmental disorder with microcephaly, cerebral atrophy, and visual impairment (OMIM:620066, 1/5)
- DYRK1A (dual specificity tyrosine phosphorylation regulated kinase 1A): DYRK1A-related intellectual disability syndrome due to 21q22.13q22.2 microdeletion (ORPHA:268261, very rare); Intellectual disability syndrome due to a DYRK1A point mutation (ORPHA:464311, very rare)
- EFEMP2 (EGF-like fibulin extracellular matrix protein 2): Familial thoracic aortic aneurysm and aortic dissection (ORPHA:91387, frequent)
- EHMT1 (euchromatic histone lysine methyltransferase 1): Kleefstra syndrome due to 9q34 microdeletion (ORPHA:96147, occasional)
- ELN (elastin): cutis laxa, autosomal dominant 1 (OMIM:123700); Autosomal dominant cutis laxa (ORPHA:90348, frequent); Familial thoracic aortic aneurysm and aortic dissection (ORPHA:91387, frequent)
- EMILIN1 (elastin microfibril interfacer 1): arterial tortuosity-bone fragility syndrome (OMIM:620908, 2/6)
- ERAP1 (endoplasmic reticulum aminopeptidase 1): Behçet disease (ORPHA:117, occasional)
- ERMARD (ER membrane associated RNA degradation): Periventricular nodular heterotopia (ORPHA:98892, frequent)
- FAS (Fas cell surface death receptor): Behçet disease (ORPHA:117, occasional)
- FBLN5 (fibulin 5): Autosomal dominant cutis laxa (ORPHA:90348, frequent); cutis laxa, autosomal recessive, type 1A (OMIM:219100, 1/2)
- FBN1 (fibrillin 1): Marfan syndrome (OMIM:154700, 14/58); Familial thoracic aortic aneurysm and aortic dissection (ORPHA:91387, frequent)
- FLNA (filamin A): cardiac valvular dysplasia, X-linked (OMIM:314400, 13/14); Periventricular nodular heterotopia (ORPHA:98892, frequent); FLNA-related X-linked myxomatous valvular dysplasia (ORPHA:555877, frequent)
- FOXE3 (forkhead box E3): Familial thoracic aortic aneurysm and aortic dissection (ORPHA:91387, frequent)
- GATA4 (GATA binding protein 4): atrial septal defect 2 (OMIM:607941, 1/24)
- GATA5 (GATA binding protein 5): Familial bicuspid aortic valve (ORPHA:402075, very frequent)
- GJA5 (gap junction protein alpha 5): chromosome 1q21.1 deletion syndrome (OMIM:612474, 1/21)
- GJA8 (gap junction protein alpha 8): chromosome 1q21.1 deletion syndrome (OMIM:612474, 1/21)
- GNPTAB (N-acetylglucosamine-1-phosphate transferase subunits alpha and beta): mucolipidosis type II (OMIM:252500, 1/5); Mucolipidosis type II (ORPHA:576, occasional); mucolipidosis type III, alpha/beta (OMIM:252600); 1 more
- GNPTG (N-acetylglucosamine-1-phosphate transferase subunit gamma): GNPTG-mucolipidosis (OMIM:252605)
- HCN4 (hyperpolarization activated cyclic nucleotide gated potassium channel 4): sick sinus syndrome 2, autosomal dominant (OMIM:163800, occasional)
- HEATR3 (HEAT repeat containing 3): Diamond-Blackfan anemia 21 (OMIM:620072, 1/3)
- HEY2 (hes related family bHLH transcription factor with YRPW motif 2): Familial thoracic aortic aneurysm and aortic dissection (ORPHA:91387, frequent)
- HLA-B (major histocompatibility complex, class I, B): Reactive arthritis (ORPHA:29207, occasional); ankylosing spondylitis 1 (OMIM:106300); Takayasu arteritis (ORPHA:3287, occasional); 1 more
- HYAL2 (hyaluronidase 2): Muggenthaler-Chowdhury-Chioza syndrome (OMIM:621063, 2/8)
- IDUA (alpha-L-iduronidase): Hurler syndrome (OMIM:607014, 4/12); Scheie syndrome (OMIM:607016); Hurler-Scheie syndrome (OMIM:607015); 1 more
- IFNGR1 (interferon gamma receptor 1): Behçet disease (ORPHA:117, occasional)
- IFT56 (intraflagellar transport 56): biliary, renal, neurologic, and skeletal syndrome (OMIM:619534, 1/6)
- IL10 (interleukin 10): Behçet disease (ORPHA:117, occasional)
- IL12A (interleukin 12A): Behçet disease (ORPHA:117, occasional)
- IL12A-AS1 (IL12A antisense RNA 1): Behçet disease (ORPHA:117, occasional)
- IL12B (interleukin 12B): Takayasu arteritis (ORPHA:3287, occasional)
- IL23R (interleukin 23 receptor): Behçet disease (ORPHA:117, occasional)
- KIFBP (kinesin family binding protein): Goldberg-Shprintzen syndrome (OMIM:609460, 1/5)
- KLRC4 (killer cell lectin like receptor C4): Behçet disease (ORPHA:117, occasional)
- LMNA (lamin A/C): Hutchinson-Gilford progeria syndrome (ORPHA:740, occasional)
- LMOD2 (leiomodin 2): cardiomyopathy, dilated, 2G (OMIM:619897, 1/1)
- LOX (lysyl oxidase): Familial thoracic aortic aneurysm and aortic dissection (ORPHA:91387, frequent)
- MAN2B1 (mannosidase alpha class 2B member 1): Alpha-mannosidosis, infantile form (ORPHA:309282, very rare); Alpha-mannosidosis, adult form (ORPHA:309288, very rare)
- MAP1B (microtubule associated protein 1B): Periventricular nodular heterotopia (ORPHA:98892, frequent)
- MAPK1 (mitogen-activated protein kinase 1): Distal 22q11.2 microdeletion syndrome (ORPHA:261330, occasional)
- MAT2A (methionine adenosyltransferase 2A): Familial thoracic aortic aneurysm and aortic dissection (ORPHA:91387, frequent)
- MAU2 (MAU2 sister chromatid cohesion factor): Cornelia de Lange syndrome 7 (OMIM:621570, 1/11)
- MEFV (MEFV innate immunity regulator, pyrin): Behçet disease (ORPHA:117, occasional)
- MFAP5 (microfibril associated protein 5): Familial thoracic aortic aneurysm and aortic dissection (ORPHA:91387, frequent)
- MLX (MAX dimerization protein MLX): Takayasu arteritis (ORPHA:3287, occasional)
- MYH11 (myosin heavy chain 11): aortic aneurysm, familial thoracic 4 (OMIM:132900); Familial aortic dissection (ORPHA:229, frequent); Familial thoracic aortic aneurysm and aortic dissection (ORPHA:91387, frequent)
- MYLK (myosin light chain kinase): Familial thoracic aortic aneurysm and aortic dissection (ORPHA:91387, frequent)
- NEDD4L (NEDD4 like E3 ubiquitin protein ligase): Periventricular nodular heterotopia (ORPHA:98892, frequent)
- NKX2-5 (NK2 homeobox 5): Familial bicuspid aortic valve (ORPHA:402075, very frequent)
- NOTCH1 (notch receptor 1): Familial bicuspid aortic valve (ORPHA:402075, very frequent)
- NSD1 (nuclear receptor binding SET domain protein 1): Sotos syndrome (OMIM:117550, 1/8)
- PCGF2 (polycomb group ring finger 2): turnpenny-fry syndrome (OMIM:618371)
- PDSS1 (decaprenyl diphosphate synthase subunit 1): deafness-encephaloneuropathy-obesity-valvulopathy syndrome (OMIM:614651, 2/2)
- PEX2 (peroxisomal biogenesis factor 2): peroxisome biogenesis disorder 5A (Zellweger) (OMIM:614866, 1/4)
- PLXND1 (plexin D1): Common arterial trunk (ORPHA:3384, frequent)
- PRKG1 (protein kinase cGMP-dependent 1): Familial thoracic aortic aneurysm and aortic dissection (ORPHA:91387, frequent)
- PTBP1 (polypyrimidine tract binding protein 1): STAD syndrome (OMIM:621495, 1/1)
- PUF60 (poly(U) binding splicing factor 60): Intellectual disability-cardiac anomalies-short stature-joint laxity syndrome (ORPHA:508498, occasional)
- REL (REL proto-oncogene, NF-kB subunit): 2p15p16.1 microdeletion syndrome (ORPHA:261349, occasional)
- ROBO4 (roundabout guidance receptor 4): Familial bicuspid aortic valve (ORPHA:402075, very frequent)
- SHOC2 (SHOC2 leucine rich repeat scaffold protein): Noonan syndrome-like disorder with loose anagen hair 1 (OMIM:607721, 1/4)
- SKIC2 (SKI2 subunit of superkiller complex): Trichohepatoenteric syndrome (ORPHA:84064, very rare)
- SKIC3 (SKI3 subunit of superkiller complex): trichohepatoenteric syndrome 1 (OMIM:222470, 2/12); Trichohepatoenteric syndrome (ORPHA:84064, very rare)
- SLC2A10 (solute carrier family 2 member 10): arterial tortuosity syndrome (OMIM:208050)
- SLC35A1 (solute carrier family 35 member A1): SLC35A1-congenital disorder of glycosylation (OMIM:603585)
- SMAD2 (SMAD family member 2): Familial thoracic aortic aneurysm and aortic dissection (ORPHA:91387, frequent)
- SMAD3 (SMAD family member 3): Aneurysm-osteoarthritis syndrome (ORPHA:284984, frequent); aneurysm-osteoarthritis syndrome (OMIM:613795, 4/22); Familial thoracic aortic aneurysm and aortic dissection (ORPHA:91387, frequent)
- SMAD4 (SMAD family member 4): Familial thoracic aortic aneurysm and aortic dissection (ORPHA:91387, frequent)
- SMAD6 (SMAD family member 6): aortic valve disease 2 (OMIM:614823, 4/20); Familial bicuspid aortic valve (ORPHA:402075, very frequent)
- SON (SON DNA and RNA binding protein): ZTTK syndrome (OMIM:617140, 1/1)
- SPRED2 (sprouty related EVH1 domain containing 2): Noonan syndrome 14 (OMIM:619745, 1/4)
- SPTBN1 (spectrin beta, non-erythrocytic 1): developmental delay, impaired speech, and behavioral abnormalities (OMIM:619475, 1/29)
- STAT4 (signal transducer and activator of transcription 4): Behçet disease (ORPHA:117, occasional)
- SZT2 (SZT2 subunit of KICSTOR complex): developmental and epileptic encephalopathy, 18 (OMIM:615476, 1/3)
- TAB2 (TGF-beta activated kinase 1 (MAP3K7) binding protein 2): congenital heart defects, multiple types, 2 (OMIM:614980, 2/2)
- TGFB2 (transforming growth factor beta 2): Familial thoracic aortic aneurysm and aortic dissection (ORPHA:91387, frequent)
- TGFB3 (transforming growth factor beta 3): Familial thoracic aortic aneurysm and aortic dissection (ORPHA:91387, frequent)
- TGFBR1 (transforming growth factor beta receptor 1): Familial thoracic aortic aneurysm and aortic dissection (ORPHA:91387, frequent)
- TGFBR2 (transforming growth factor beta receptor 2): Familial thoracic aortic aneurysm and aortic dissection (ORPHA:91387, frequent)
- THSD4 (thrombospondin type 1 domain containing 4): aortic aneurysm, familial thoracic 12 (OMIM:619825, 1/11); Familial thoracic aortic aneurysm and aortic dissection (ORPHA:91387, frequent)
- TLR4 (toll like receptor 4): Behçet disease (ORPHA:117, occasional)
- TMTC3 (transmembrane O-mannosyltransferase targeting cadherins 3): Periventricular nodular heterotopia (ORPHA:98892, frequent)
- TRIP13 (thyroid hormone receptor interactor 13): Mosaic variegated aneuploidy syndrome (ORPHA:1052, occasional)
- UBAC2 (UBA domain containing 2): Behçet disease (ORPHA:117, occasional)
- XPO1 (exportin 1): 2p15p16.1 microdeletion syndrome (ORPHA:261349, occasional)
- YY1AP1 (YY1 associated protein 1): Grange syndrome (ORPHA:79094, frequent)
- ZMPSTE24 (zinc metallopeptidase STE24): Hutchinson-Gilford progeria syndrome (ORPHA:740, occasional)

Phenotype: Aortic regurgitation
An insufficiency of the aortic valve, leading to regurgitation (backward flow) of blood from the aorta into the left ventricle.
Identifier: HP:0001659
Synonyms: Aortic insufficiency; Aortic valve regurgitation
Parent terms: is a Abnormal aortic valve physiology
